# ovarian dysgenesis 1

Organism: Drosophila melanogaster
Source: Alliance of Genome Resources disease annotations
Evidence codes: IEA electronic annotation

A 46 XX gonadal dysgenesis that has material basis in homozygous or compound heterozygous mutation in the gene encoding follicle-stimulating hormone receptor on chromosome 2p16.

Associated genes (1):
- Lgr1 (Leucine-rich repeat-containing G protein-coupled receptor 1): implicated via orthology, IEA based on FSHR (Hsa)

Identifier: DOID:0080493
Synonyms: hypergonadotropic ovarian failure; ODG1; ovarian dysgenesis, hypergonadotropic, autosomal recessive; ovarian dysgenesis, hypergonadotropic, with normal karyotype; ovarian dysgenesis I
Parent terms: is a autosomal recessive disease; is a 46 XX gonadal dysgenesis
